Organism: Homo sapiens
Source: miEAA, GO Annotations indirect mature

microRNAs (274):
hsa-miR-7107-5p, hsa-miR-1827, hsa-miR-4478, hsa-miR-451a, hsa-miR-33b-5p, hsa-miR-4768-3p, hsa-miR-3122, hsa-miR-6872-5p, hsa-miR-4266, hsa-miR-508-5p, hsa-miR-33a-5p, hsa-miR-3913-5p, hsa-miR-195-3p, hsa-miR-665, hsa-miR-4644, hsa-miR-5692b, hsa-miR-4489, hsa-miR-8085, hsa-miR-23b-3p, hsa-miR-17-5p, hsa-miR-519d-3p, hsa-miR-6834-5p, hsa-miR-199a-5p, hsa-miR-145-5p, hsa-miR-3614-5p,
hsa-miR-20a-5p, hsa-miR-1229-3p, hsa-miR-92a-2-5p, hsa-miR-1277-5p, hsa-miR-5196-5p, hsa-miR-21-5p, hsa-miR-935, hsa-miR-324-5p, hsa-miR-4539, hsa-miR-1226-5p, hsa-miR-7160-5p, hsa-miR-7158-3p, hsa-miR-6848-5p, hsa-miR-381-3p, hsa-miR-876-5p, hsa-miR-30b-3p, hsa-miR-5195-3p, hsa-miR-4747-5p, hsa-miR-181a-2-3p, hsa-miR-3689a-3p, hsa-miR-129-5p, hsa-miR-98-3p, hsa-miR-497-3p, hsa-miR-6734-5p, hsa-miR-6827-3p,
hsa-miR-3184-5p, hsa-miR-6788-5p, hsa-miR-19b-3p, hsa-miR-6797-5p, hsa-miR-651-5p, hsa-miR-6779-5p, hsa-miR-30d-5p, hsa-miR-1-3p, hsa-miR-223-3p, hsa-miR-6516-5p, hsa-miR-6130, hsa-miR-106b-5p, hsa-miR-4271, hsa-miR-218-5p, hsa-miR-19a-3p, hsa-miR-524-5p, hsa-miR-1234-3p, hsa-miR-128-3p, hsa-miR-4756-5p, hsa-miR-27a-3p, hsa-miR-130a-3p, hsa-miR-320a-3p, hsa-miR-887-5p, hsa-miR-548al, hsa-miR-423-5p,
hsa-miR-6511a-5p, hsa-miR-1914-3p, hsa-miR-1323, hsa-miR-650, hsa-miR-762, hsa-miR-495-3p, hsa-miR-221-3p, hsa-miR-185-5p, hsa-miR-5787, hsa-miR-4510, hsa-miR-8064, hsa-miR-3622b-3p, hsa-miR-185-3p, hsa-miR-4254, hsa-miR-6731-5p, hsa-miR-610, hsa-miR-4739, hsa-miR-4675, hsa-miR-873-5p, hsa-miR-4635, hsa-miR-2467-3p, hsa-miR-7-5p, hsa-miR-512-5p, hsa-miR-1273h-5p, hsa-miR-7-2-3p,
hsa-miR-3167, hsa-miR-361-3p, hsa-miR-9-5p, hsa-miR-6127, hsa-miR-4445-3p, hsa-miR-300, hsa-miR-491-3p, hsa-miR-6763-5p, hsa-miR-636, hsa-miR-6510-5p, hsa-miR-1249-5p, hsa-miR-24-3p, hsa-miR-4711-5p, hsa-miR-6883-5p, hsa-miR-1260b, hsa-miR-200a-3p, hsa-miR-1298-5p, hsa-miR-33a-3p, hsa-miR-98-5p, hsa-miR-595, hsa-miR-206, hsa-miR-3180-5p, hsa-miR-188-5p, hsa-miR-6500-3p, hsa-miR-4695-5p,
hsa-miR-16-5p, hsa-miR-27b-3p, hsa-miR-148a-5p, hsa-miR-6846-5p, hsa-miR-4257, hsa-miR-6808-5p, hsa-miR-5194, hsa-miR-766-3p, hsa-miR-6783-5p, hsa-miR-939-5p, hsa-miR-6884-5p, hsa-miR-3689c, hsa-let-7a-3p, hsa-miR-6499-3p, hsa-miR-9-3p, hsa-miR-6785-5p, hsa-miR-510-5p, hsa-miR-5582-3p, hsa-miR-519c-3p, hsa-miR-5690, hsa-miR-34b-3p, hsa-miR-648, hsa-miR-6515-5p, hsa-miR-7977, hsa-miR-889-3p,
hsa-miR-6894-5p, hsa-miR-302a-3p, hsa-miR-3166, hsa-miR-374b-5p, hsa-miR-7854-3p, hsa-miR-186-5p, hsa-miR-328-3p, hsa-miR-6771-3p, hsa-miR-339-5p, hsa-miR-377-5p, hsa-miR-4684-5p, hsa-miR-3664-3p, hsa-miR-4724-5p, hsa-miR-4649-3p, hsa-miR-7853-5p, hsa-miR-142-3p, hsa-miR-1291, hsa-miR-134-5p, hsa-miR-212-3p, hsa-miR-383-3p, hsa-let-7b-3p, hsa-miR-335-5p, hsa-miR-4725-3p, hsa-miR-485-5p, hsa-miR-6134,
hsa-miR-613, hsa-miR-4308, hsa-miR-4496, hsa-miR-20b-5p, hsa-miR-199b-5p, hsa-miR-5001-5p, hsa-miR-340-3p, hsa-miR-487a-3p, hsa-miR-6513-5p, hsa-miR-4283, hsa-miR-6840-3p, hsa-miR-3929, hsa-miR-4771, hsa-miR-23a-3p, hsa-miR-1233-5p, hsa-miR-10a-5p, hsa-miR-224-5p, hsa-miR-340-5p, hsa-miR-3612, hsa-miR-6820-5p, hsa-miR-491-5p, hsa-miR-6799-5p, hsa-miR-4741, hsa-miR-455-3p, hsa-miR-7154-3p,
hsa-miR-548o-3p, hsa-miR-1825, hsa-miR-4779, hsa-miR-615-3p, hsa-miR-345-5p, hsa-let-7f-1-3p, hsa-miR-940, hsa-miR-181a-5p, hsa-miR-6780b-5p, hsa-miR-1260a, hsa-miR-4666a-3p, hsa-miR-3622a-3p, hsa-miR-4323, hsa-miR-4492, hsa-miR-1321, hsa-miR-222-3p, hsa-miR-3151-5p, hsa-miR-26b-5p, hsa-miR-6778-5p, hsa-miR-450a-1-3p, hsa-miR-4433a-3p, hsa-miR-6129, hsa-miR-26a-5p, hsa-miR-6086, hsa-miR-5004-5p,
hsa-miR-1224-3p, hsa-miR-125b-5p, hsa-miR-155-5p, hsa-miR-1199-3p, hsa-miR-369-3p, hsa-miR-4722-5p, hsa-miR-4537, hsa-miR-1343-5p, hsa-miR-520h, hsa-miR-1910-3p, hsa-miR-7162-3p, hsa-miR-30c-1-3p, hsa-miR-4728-5p, hsa-miR-6133, hsa-miR-23a-5p, hsa-miR-16-2-3p, hsa-miR-4758-3p, hsa-miR-3150a-3p, hsa-miR-374a-5p, hsa-miR-4498, hsa-miR-6738-5p, hsa-miR-6805-5p, hsa-miR-7-1-3p, hsa-miR-873-3p, hsa-miR-4505,
hsa-miR-1304-5p, hsa-miR-93-5p, hsa-miR-149-3p, hsa-miR-634, hsa-let-7b-5p, hsa-miR-4306, hsa-miR-7106-5p, hsa-miR-6888-5p, hsa-miR-6893-5p, hsa-miR-6825-5p, hsa-miR-342-3p, hsa-miR-520d-5p, hsa-miR-192-5p, hsa-miR-5692c, hsa-miR-33b-3p, hsa-miR-105-5p, hsa-miR-3924, hsa-miR-1273h-3p, hsa-miR-6780a-5p, hsa-miR-30c-2-3p, hsa-miR-499b-5p, hsa-miR-3937, hsa-miR-3689b-3p, hsa-miR-3175

microRNA set: export across plasma membrane (GO:0140115)
